Rumination disorder
Homo sapiens, Enrichr library Rare Diseases AutoRIF Gene Lists

Set type: genes associated with a disease
Resource: https://amp.pharm.mssm.edu/geneshot/

Genes (118):
CFI, MTHFR, POLL, DBT, FOS, GNAS, SCD, NUCLEOLIN, KMO, RHO, MAL, MSN, NODAL, HBA1, PIP, PDC, ARSA, BDNF, SLC6A4, CBFB, BID, NTRK2, TAT, MOS, NEB,
FAS, PGD, CAPS, BAMBI, CBS, HTT, DSP, OMD, MTHFD1L, FKBP5, DST, ARC, RET, MADD, HP, CHAT, OSCAR, UBC, AFP, CPD, GLA, SRI, ADAR, LPP, RUNX2,
RAN, CTSA, IGFBP3, IDS, IGFBP1, SCT, CAST, NIN, GDA, CTNS, APOE, DRD4, MPG, DRD2, AMT, RNASEH2B, PRKN, GAN, NES, POLE, NR3C2, CRH, PTS, VIP, CORT,
CREB1, SMC1A, FTO, EMD, KIZ, KCNJ6, ACE, POMP, TREX1, AMN, IDE, POMC, BAD, SAMTOR, SLC6A3, HOMER1, MCHR2, AIDA, ADM, COMT, CCS, CFP, ADA, TF, MTM1,
MC4R, PIR, GARS1, LYZ, NPY, CRHR1, TES, SAMHD1, ANG, SHBG, MAK, CARS1, CIC, KY, NIPBL, SLC25A15, MALL, SST
